Organism: Homo sapiens
Source: miEAA, miRTarBase mature

microRNAs (60):
- hsa-let-7c-3p
- hsa-miR-1208
- hsa-miR-1231
- hsa-miR-124-3p
- hsa-miR-1283
- hsa-miR-130b-3p
- hsa-miR-132-3p
- hsa-miR-181b-2-3p
- hsa-miR-181b-3p
- hsa-miR-186-5p
- hsa-miR-192-5p
- hsa-miR-19a-3p
- hsa-miR-19b-3p
- hsa-miR-215-5p
- hsa-miR-27b-5p
- hsa-miR-3130-3p
- hsa-miR-3133
- hsa-miR-3157-5p
- hsa-miR-335-5p
- hsa-miR-346
- hsa-miR-3606-3p
- hsa-miR-376a-3p
- hsa-miR-376b-3p
- hsa-miR-4263
- hsa-miR-4288
- hsa-miR-4420
- hsa-miR-4428
- hsa-miR-4480
- hsa-miR-4509
- hsa-miR-4670-3p
- hsa-miR-4691-3p
- hsa-miR-4718
- hsa-miR-4724-3p
- hsa-miR-4744
- hsa-miR-4793-3p
- hsa-miR-495-3p
- hsa-miR-512-5p
- hsa-miR-513a-3p
- hsa-miR-513c-3p
- hsa-miR-520d-5p
- hsa-miR-520f-5p
- hsa-miR-524-5p
- hsa-miR-548av-3p
- hsa-miR-548av-5p
- hsa-miR-548g-3p
- hsa-miR-548k
- hsa-miR-548l
- hsa-miR-551b-5p
- hsa-miR-5688
- hsa-miR-570-3p
- hsa-miR-586
- hsa-miR-632
- hsa-miR-6513-3p
- hsa-miR-653-3p
- hsa-miR-6740-3p
- hsa-miR-6755-3p
- hsa-miR-6760-3p
- hsa-miR-6782-3p
- hsa-miR-8054
- hsa-miR-93-5p

microRNA set: CD164
